RNA lariat debranching enzyme activity
Candida albicans SC5314, Gene Ontology annotations

Catalysis of the hydrolysis of branched RNA structures that contain vicinal 2'-5'- and 3'-5'-phosphodiester bonds at a branch point nucleotide.

Identifier: GO:0008419
Parent terms: is a RNA endonuclease activity producing 5'-phosphomonoesters, hydrolytic mechanism
Aspect: molecular function
Evidence codes: IBA biological aspect of ancestor; IMP mutant phenotype

Genes annotated directly (1):
- DBR1 (RNA lariat debranching enzyme): enables, IMP PMID:17351132; IBA
